Organism: Canis lupus familiaris
Source: Gene Ontology annotations
Aspect: cellular component
Evidence codes: IBA biological aspect of ancestor; IEA electronic annotation; NAS non-traceable author statement

Genes annotated directly (2):
- COL1A1: part of, NAS PMID:29853175; IBA; IEA
- COL1A2: part of, NAS PMID:29853175; IBA

GO term: collagen type I trimer
A collagen trimer containing alpha(I) chains. The most common form of type I collagen is a heterotrimer containing two alpha1(I) chains and one alpha2(I) chain; homotrimers containing three alpha1(I) chains are also found. Type I collagen triple helices associate to form banded fibrils.
Identifier: GO:0005584
Parent terms: is a fibrillar collagen trimer
